alanine-tRNA ligase activity
Canis lupus familiaris, Gene Ontology annotations

Catalysis of the reaction: ATP + L-alanine + tRNA(Ala) = AMP + diphosphate + L-alanyl-tRNA(Ala).

Identifier: GO:0004813
Synonyms: alanyl-tRNA synthetase activity
Parent terms: is a aminoacyl-tRNA ligase activity
Aspect: molecular function
Evidence codes: IBA biological aspect of ancestor; IEA electronic annotation

Genes annotated directly (3):
- AARS1 (alanyl-tRNA synthetase 1): enables, IEA
- AARS2 (alanyl-tRNA synthetase 2, mitochondrial): enables, IEA; IBA
- LOC480510 (alanyl-tRNA editing protein Aarsd1): enables, IEA
